Organism: Homo sapiens
Source: Enrichr library ARCHS4 TFs Coexp
Set type: genes whose expression correlates most with the named gene across public RNA-seq samples
Resource: http://amp.pharm.mssm.edu/archs4

Genes (299):
BTN3A3, ATP5MGP3, DUSP2, CASP4, RP4-742C19.12, CD2, NFKB1, GIMAP6, RASAL3, TMSB4X, RPS18P6, SH3BGRL3, IL2RA, FYB1, S100A4, TRIM21, CDC42SE1, ITGAL, RPS26P28, CASP8, TAP1, ARHGEF3, KLRK1, RP11-162A23.5, RP11-317N8.4,
RP11-307L3.2, DOK2, GPSM3, H3-5, SNX20, PRF1, TRAF3IP3, LPXN, GZMK, APOBEC3C, ARPC2, GIMAP1, LCP1, IL10RA, CD3G, NKG7, UBE2L6, ETS1, ACOD1, MYL12AP1, RIPK3, CD8A, RP11-69L16.5, SP110, RP11-419N10.5,
RP11-204C16.4, CYTH1, RP11-365D23.4, CLEC2D, IL2RG, TRAF1, PLAAT4, SEPTIN7P7, RP3-452M16.1, RP11-686D22.10, RPS26P47, TRAV16, GBP2, RP11-452D12.1, ISG20, KLRC4-KLRK1, TOMM20P1, CD27, GMFG, BNIP3P11, BIN2P1, EMB, SP100, RP11-646D13.1, TRAC,
TNFSF14, ICOS, TRAV12-2, CD4, TNIP3, CTD-3035D6.1, GPR137B, IL2RB, C16orf54, ACTBP2, XXBAC-BPG541D20.6, CORO1A, GNPTG, CD28, GZMB, TRBV10-1, RP11-391L3.5, GIMAP3P, PRR13P3, HCST, TRBJ1-4, AC079250.1, AC002985.3, PATE2, RP11-173A6.2,
CCR5, TNF, VAV1, NOD2, JAK3, RP11-561B11.1, RAB1C, RP11-75L1.2, PTPN22, AC006449.2, CARINH, TMC8, MTCO1P2, POTEG, AC005795.1, SLFN5, RPL21P33, TIGIT, PSMB9, SAMSN1, AC007679.1, IL32, EMBP1, PFN1, FAUP1,
CD96, SASH3, ABI3, FAM133DP, PPIAL4C, CCR2, IL7R, RP11-353H3.1, RP11-251G23.2, SYTL3, TMSB4XP2, RPS26P31, PRR13, CYLD, GIMAP5, SH2D2A, LAIR2, CD48, HCG4P3, ARHGDIB, PTPRC, TRAV8-6, RP11-318C24.1, AC005786.3, DENND1C,
RAB29, CD8B, TRBJ2-3, ITK, AL161905.1, RP11-314N13.10, CD3E, ABC13-47488600E17.1, CD7, MEI1, DNAJC8P1, RBBP4P4, SLAMF7, ACTG1P14, STK17B, CD247, PSME2, ARHGAP30, ITGB2, RP11-613M5.2, MYO1G, ZDHHC20P1, GIMAP7, TXK, RP11-336N8.3,
PYHIN1, RP11-330L19.1, DAZAP2, RASSF5, TRBJ1-2, GIMAP4, TRAV26-2, HCLS1, RAC2, TRAV8-3, AKNA, IL16, PARP8, MYL6P5, HNRNPKP1, CLDND1, TNFAIP3, CLEC2B, GNLY, SH2D1A, CYTIP, RP11-671E7.1, YWHAEP5, ACTBP11, CD53,
RPL18AP15, RP11-345J4.6, GPR65, TRBC1, CTSW, RUNX3, IKZF1, TNFRSF9, SELPLG, ZAP70, TBC1D10C, CD52, PIGY, EEF1A1P22, PPIAP21, APOBEC3G, WIPF1, IL1RN, PIN4P1, PTGER2, CNN2P4, IL10RB, RP11-112N19.2, PSTPIP1, TRBV30,
PAG1, HNRNPA1P63, RP11-395L14.17, RP11-355O1.7, FTH1P23, LITAF, LCP2, HLA-E, RRAGA, SEPTIN1, ARPC5, PIK3R5, ACAP1, TRBJ2-4, CASP1, SYTL1, RNF19B, CST7, IL18R1, CD3D, B2M, PRKCH, PSMB8, CD6, TMSB4XP1,
OSTF1, RP11-676M6.1, DOCK10, SKAP1, CCL5, RP11-267J23.1, GZMH, LAPTM5, ALOX5AP, STK4, TBX21, BTG1, CCL3, HNRNPKP2, RPS26P15, TRBC2, TESPA1, RP11-564A8.4, RP13-93L13.2, RP4-612B18.1, PIK3IP1, TRGJP2, LCK, RP11-831H9.11, RPL3P7,
CXCR6, SAMD3, GPR171, SQOR, TMSB4XP8, RP11-777J24.1, TNFAIP8, RPL34P27, RP1-159M24.1, AC006449.1, TRAV35, TRBV29-1, LAT, IL27, RP11-274E7.2, PTPRCAP, RP11-550F7.1, TNFRSF1B, UBA52P5, PATL2, BATF, COX6CP16, AC002075.4, SIRPG

Gene list: STAT4 human tf ARCHS4 coexpression
